Organism: Homo sapiens
Source: miEAA, GO Annotations indirect mature

microRNAs (2):
- hsa-miR-92a-3p
- hsa-miR-192-3p

microRNA set: intracellular bile acid receptor signaling pathway (GO:0038185)
